Disease: medulloblastoma
Species: Mus musculus
Database: Alliance of Genome Resources disease annotations
Description: An infratentorial cancer that is located in the lower part of the brain and is a type of primitive neuroectodermal tumor.
Identifier: DOID:0050902
Synonyms: brain medulloblastoma; circumscribed arachnoidal cerebellar sarcoma; CNS PNET; CPNET; desmoplastic medulloblastoma; desmoplastic medulloblastomas
Parent terms: is a infratentorial cancer; is a Primitive Neuroectodermal Tumors
Child terms with annotated genes: childhood medulloblastoma (3)
Evidence codes: IEA electronic annotation; TAS traceable author statement

Associated genes (23):
- Apc (APC, WNT signaling pathway regulator): implicated via orthology, IEA based on APC (Hsa)
- Brca2 (breast cancer 2, early onset): implicated via orthology, IEA based on BRCA2 (Hsa)
- Cdk6 (cyclin dependent kinase 6): marker via orthology, IEA based on CDK6 (Hsa)
- Ctnnb1 (catenin beta 1): implicated via orthology, IEA based on CTNNB1 (Hsa)
- Elp1 (elongator complex protein 1): implicated via orthology, IEA based on ELP1 (Hsa)
- Gpr161 (G protein-coupled receptor 161): implicated via orthology, IEA based on GPR161 (Hsa)
- Gstm1 (glutathione S-transferase, mu 1): implicated via orthology, IEA based on GSTM1 (Hsa)
- Gstm2 (glutathione S-transferase, mu 2): implicated via orthology, IEA based on GSTM1 (Hsa)
- Gstm3 (glutathione S-transferase, mu 3): implicated via orthology, IEA based on GSTM1 (Hsa)
- Gstm6 (glutathione S-transferase, mu 6): implicated via orthology, IEA based on GSTM1 (Hsa)
- Gstt1 (glutathione S-transferase, theta 1): implicated via orthology, IEA based on GSTT1 (Hsa)
- Ifng (interferon gamma): implicated, TAS (Tg(tetO-Ifng)184Pop) PMID:15537876
- Kdm4b (lysine (K)-specific demethylase 4B): marker via orthology, IEA based on KDM4B (Hsa)
- Kdm4c (lysine (K)-specific demethylase 4C): marker via orthology, IEA based on KDM4C (Hsa)
- Mycn (Mycn proto-oncogene, bHLH transcription factor): implicated via orthology, IEA based on MYCN (Hsa)
- Mycs (myc-like oncogene, s-myc protein): implicated via orthology, IEA based on MYCN (Hsa)
- Pdgfra (platelet derived growth factor receptor, alpha polypeptide): marker via orthology, IEA based on PDGFRA (Hsa)
- Ptch1 (patched 1): implicated, TAS (Ptch1<tm1Bjw>) PMID:18691548; TAS (Ptch1<tm1Mps>) PMID:19185848; TAS (Ptch1<tm1Zim>) PMID:12386820
- Ptch2 (patched 2): implicated via orthology, IEA based on PTCH2 (Hsa)
- Smo (smoothened, frizzled class receptor): implicated, TAS (Gt(ROSA)26Sor<tm1(Smo/EYFP)Amc>) PMID:18691547; TAS (Tg(Neurod2-Smo*A1)199Jols) PMID:15520185; TAS (Tg(Neurod2-Smo*A1)199Jols) PMID:22869526; 2 more
- Sufu (SUFU negative regulator of hedgehog signaling): implicated via orthology, IEA based on SUFU (Hsa), Sufu (Rno)
- Trp53 (transformation related protein 53): marker via orthology, IEA based on TP53 (Hsa)
- Tsc2 (TSC complex subunit 2): implicated via orthology, IEA based on TSC2 (Hsa)

Further genes annotated to more specific terms (3):
- Ddx3y (DEAD box helicase 3, Y-linked)
- D1Pas1 (DNA segment, Chr 1, Pasteur Institute 1)
- Ddx3x (DEAD box helicase 3, X-linked)
